Organism: Mus musculus
Source: MSigDB 2026.2.Mm, GO biological process

Members (83):
Ttyh1 Slc7a12 Slc43a2 Cltrn Cln3 Ttyh3 Slc25a12 Slc66a1 Slc47a2 Slc6a20a Slc3a2 Slc1a1 Slc13a3 Slc38a2 Slc17a6 Epm2a Slc7a7 Agt Slc7a4 Mfsd12 Ttyh2 Arg1 Slc15a4 Itgb1 Ntsr1
Slc17a8 Psen1 Slc11a1 Slc25a22 Slc7a10 Tmem44 Slc1a3 Slc1a7 Slc1a5 Slc25a18 Slc38a11 Slc6a20b Slc47a1 Slc38a4 Slc7a11 Tnf Slc38a6 Slc25a15 Slc7a1 Arl6ip1 Slc7a9 Grm1 Arl6ip5 Slc22a2 Ucp2
Slc38a8 Slc38a5 Slc7a3 Slc7a2 Slc25a13 Slc1a2 Slc38a3 AU018091 Slc38a1 Arhgef11 Slc1a4 Grik1 Slc25a2 Slc43a1 Nat3 Slc38a9 Slc25a45 Slc3a1 Ace2 Arg2 Per2 Slc7a6 Slc6a14 Slc7a13 Slc38a10
Kcnj10 Slc7a8 Slc25a29 Slc7a5 Septin2 Slc17a7 Slc1a6 Cln8

Gene set: GOBP_L_ALPHA_AMINO_ACID_TRANSMEMBRANE_TRANSPORT
L-alpha-amino acid transmembrane transport
Exact source: GO:1902475
